# methyltransferase activity

Organism: Homo sapiens
Source: Gene Ontology annotations
Aspect: molecular function
Evidence codes: IBA biological aspect of ancestor; IDA direct assay; IEA electronic annotation; IMP mutant phenotype; NAS non-traceable author statement; TAS traceable author statement

Catalysis of the transfer of a methyl group to an acceptor molecule.

Genes annotated directly (15):
- NDUFAF7 (NADH:ubiquinone oxidoreductase complex assembly factor 7): enables, NAS PMID:20406883
- SPOUT1 (SPOUT domain containing methyltransferase 1): enables, IMP PMID:39962046
- COMT (catechol-O-methyltransferase): enables, TAS
- PRMT5 (protein arginine methyltransferase 5): enables, IDA PMID:15369763; IDA PMID:19011621; IEA
- TMT1A (thiol methyltransferase 1A): enables, IBA
- EEF1AKMT2 (EEF1A lysine methyltransferase 2): enables, IDA PMID:25144183; IEA
- MGMT (O-6-methylguanine-DNA methyltransferase): enables, TAS PMID:2188979; IEA
- PRMT3 (protein arginine methyltransferase 3): enables, IDA (has input RPS2) PMID:18573314
- GAMT (guanidinoacetate N-methyltransferase): enables, TAS PMID:9325156; TAS
- TRMT11 (tRNA methyltransferase 11): enables, IEA; IBA
- EEF1AKMT4 (EEF1A lysine methyltransferase 4): enables, IMP PMID:28520920
- EEF1AKMT3 (EEF1A lysine methyltransferase 3): enables, IDA PMID:28108655; IEA
- PRMT1 (protein arginine methyltransferase 1): enables, IMP PMID:25733715
- BUD23 (BUD23 rRNA methyltransferase and ribosome maturation factor): enables, NAS PMID:11124703
- EHMT1 (euchromatic histone lysine methyltransferase 1): enables, IDA PMID:12004135

Genes annotated directly: enables, IEA (55):
ALKBH8, ASMT, ASMTL, BCDIN3D, BHMT, BHMT2, CMTR1, CMTR2, COQ5, DNMT1, DNMT3A, DNMT3B, DPH5, EEF1AKMT1, FBL, FBLL1, FTSJ1, FTSJ3, HEMK1, HEMK2, INMT, LCMT1, LCMT2, MEPCE, METTL15,
METTL15P1, METTL16, METTL4, METTL5, MRM1, MRM2, MRM3, NNMT, NOP2, NSUN2, NSUN3, NSUN4, NSUN5, NSUN5P1, NSUN5P2, NSUN6, NSUN7, NTMT1, NTMT2, PNMT, PRMT2, PRMT7, RRP8, SAMTOR, TGS1,
TRDMT1, TRMT10A, TRMT13, TRMT44, ZCCHC4

Shown not to apply (1):
- METTL17 (methyltransferase like 17): enables, IDA PMID:38234605

Complexes and other annotated entities (1):
- METTL15-RBFA mitochondrial metabolism regulatory complex: enables, NAS PMID:38291322

Further genes annotated to more specific terms (124):
- ANTKMT (adenine nucleotide translocase lysine methyltransferase)
- AS3MT (arsenite methyltransferase)
- ASH1L (ASH1 like histone lysine methyltransferase)
- ATPSCKMT (ATP synthase c subunit lysine N-methyltransferase)
- CAMKMT (calmodulin-lysine N-methyltransferase)
- CARM1 (coactivator associated arginine methyltransferase 1)
- CARNMT1 (carnosine N-methyltransferase 1)
- COMTD1 (catechol-O-methyltransferase domain containing 1)
- COQ3 (coenzyme Q3, methyltransferase)
- CSKMT (citrate synthase lysine methyltransferase)
- DCPH1 (damage control phosphatase 1)
- DIMT1 (DIM1 rRNA methyltransferase and ribosome maturation factor)
- DOT1L (DOT1 like histone lysine methyltransferase)
- EEF2KMT (eukaryotic elongation factor 2 lysine methyltransferase)
- EHMT2 (euchromatic histone lysine methyltransferase 2)
- EMG1 (EMG1 N1-specific pseudouridine methyltransferase)
- ETFBKMT (electron transfer flavoprotein subunit beta lysine methyltransferase)
- EZH1 (enhancer of zeste 1 polycomb repressive complex 2 subunit)
- EZH2 (enhancer of zeste 2 polycomb repressive complex 2 subunit)
- FAM86B1 (family with sequence similarity 86 member B1 (gene/pseudogene))
- FAM86B2 (family with sequence similarity 86 member B2)
- FBXO11 (F-box protein 11)
- FDXACB1 (ferredoxin-fold anticodon binding domain containing 1)
- GNMT (glycine N-methyltransferase)
- HENMT1 (HEN methyltransferase 1)
- HNMT (histamine N-methyltransferase)
- HPD (4-hydroxyphenylpyruvate dioxygenase)
- ICMT (isoprenylcysteine carboxyl methyltransferase)
- JARID2 (jumonji and AT-rich interaction domain containing 2)
- KDM6B (lysine demethylase 6B)
- KMT2A (lysine methyltransferase 2A)
- KMT2B (lysine methyltransferase 2B)
- KMT2C (lysine methyltransferase 2C)
- KMT2D (lysine methyltransferase 2D)
- KMT5A (lysine methyltransferase 5A)
- KMT5B (lysine methyltransferase 5B)
- KMT5C (lysine methyltransferase 5C)
- LRTOMT (leucine rich transmembrane and O-methyltransferase domain containing)
- MECOM (MDS1 and EVI1 complex locus)
- METTL1 (methyltransferase 1, tRNA methylguanosine)
- METTL13 (methyltransferase 13, eEF1A N-terminus and K55)
- METTL14 (methyltransferase 14, N6-adenosine-methyltransferase non-catalytic subunit)
- METTL18 (methyltransferase 18, RPL3 N3(tau)-histidine)
- METTL21A (methyltransferase 21A, HSPA lysine)
- METTL21C (methyltransferase 21C, AARS1 lysine)
- METTL21EP (methyltransferase like 21E, pseudogene)
- METTL22 (methyltransferase 22, Kin17 lysine)
- METTL23 (methyltransferase 23, arginine)
- METTL25B (methyltransferase like 25B)
- METTL2A (methyltransferase 2A, tRNA N3-cytidine)
- METTL2B (methyltransferase 2B, tRNA N3-cytidine)
- METTL3 (methyltransferase 3, N6-adenosine-methyltransferase complex catalytic subunit)
- METTL6 (methyltransferase 6, tRNA N3-cytidine)
- METTL8 (methyltransferase 8, tRNA N3-cytidine)
- METTL9 (methyltransferase 9, His-X-His N1(pi)-histidine)
- MTR (5-methyltetrahydrofolate-homocysteine methyltransferase)
- NDUFAF5 (NADH:ubiquinone oxidoreductase complex assembly factor 5)
- NSD1 (nuclear receptor binding SET domain protein 1)
- NSD2 (nuclear receptor binding SET domain protein 2)
- NSD3 (nuclear receptor binding SET domain protein 3)
- PCIF1 (phosphorylated CTD interacting factor 1)
- PCMT1 (protein-L-isoaspartate (D-aspartate) O-methyltransferase)
- PCMTD1 (protein-L-isoaspartate (D-aspartate) O-methyltransferase domain containing 1)
- PCMTD2 (protein-L-isoaspartate (D-aspartate) O-methyltransferase domain containing 2)
- PEMT (phosphatidylethanolamine N-methyltransferase)
- PRDM13 (PR/SET domain 13)
- PRDM16 (PR/SET domain 16)
- PRDM2 (PR/SET domain 2)
- PRDM6 (PR/SET domain 6)
- PRDM7 (PR/SET domain 7)
- PRDM8 (PR/SET domain 8)
- PRDM9 (PR/SET domain 9)
- PRMT6 (protein arginine methyltransferase 6)
- PRMT8 (protein arginine methyltransferase 8)
- PRMT9 (protein arginine methyltransferase 9)
- RNMT (RNA guanine-7 methyltransferase)
- SETBP1 (SET binding protein 1)
- SETD1A (SET domain containing 1A, histone lysine methyltransferase)
- SETD1B (SET domain containing 1B, histone lysine methyltransferase)
- SETD2 (SET domain containing 2, histone lysine methyltransferase)
- SETD3 (SET domain containing 3, actin N3(tau)-histidine methyltransferase)
- SETD4 (SET domain containing 4)
- SETD5 (SET domain containing 5)
- SETD6 (SET domain containing 6, protein lysine methyltransferase)
- SETD7 (SET domain containing 7, histone lysine methyltransferase)
- SETD9 (SET domain containing 9)
- SETDB1 (SET domain bifurcated histone lysine methyltransferase 1)
- SETDB2 (SET domain bifurcated histone lysine methyltransferase 2)
- SETMAR (SET and mariner transposase domain methyltransferase)
- SIRT7 (sirtuin 7)
- SMYD1 (SET and MYND domain containing 1)
- SMYD2 (SET and MYND domain containing 2)
- SMYD3 (SET and MYND domain containing 3)
- SMYD4 (SET and MYND domain containing 4)
- SMYD5 (SMYD family member 5)
- SUV39H1 (SUV39H1 histone lysine methyltransferase)
- SUV39H2 (SUV39H2 histone lysine methyltransferase)
- TARBP1 (tRNA guanosine 2 -O-methyltransferase TARBP1)
- TFB1M (transcription factor B1, mitochondrial)
- TFB2M (transcription factor B2, mitochondrial)
- THUMPD2 (THUMP domain 2 tRNA and snRNA guanosine methyltransferase)
- THUMPD3 (THUMP domain 3 tRNA guanosine methyltransferase)
- TMT1B (thiol methyltransferase 1B)
- TP53BP1 (tumor protein p53 binding protein 1)
- TPMT (thiopurine S-methyltransferase)
- TRMO (tRNA methyltransferase O)
- TRMT1 (tRNA methyltransferase 1)
- TRMT10B (tRNA methyltransferase 10B)
- TRMT10C (tRNA methyltransferase 10C, mitochondrial RNase P subunit)
- TRMT112 (tRNA methyltransferase activator subunit 11-2)
- TRMT1L (tRNA methyltransferase 1L)
- TRMT2A (tRNA methyltransferase 2A)
- TRMT2B (tRNA methyltransferase 2B)
- TRMT5 (tRNA methyltransferase 5)
- TRMT61A (tRNA methyltransferase 61A)
- TRMT61B (tRNA methyltransferase 61B)
- TRMT9B (tRNA methyltransferase 9B (putative))
- TSLIG3A (tRNA splicing ligase complex subunit 3A)
- TSLIG3B (tRNA splicing ligase complex subunit 3B)
- TYMS (thymidylate synthetase)
- TYW2 (tRNA wybutosine-synthesizing protein 2)
- TYW3 (tRNA-yW synthesizing protein 3 homolog)
- VCPKMT (valosin containing protein lysine methyltransferase)
- WDR5 (WD repeat domain 5)

Identifier: GO:0008168
Parent terms: is a transferase activity, transferring one-carbon groups
Child terms with annotated genes: C-methyltransferase activity (8); N-methyltransferase activity (103); O-methyltransferase activity (23); S-methyltransferase activity (11); RNA methyltransferase activity (70); protein methyltransferase activity (99); S-adenosylmethionine-dependent methyltransferase activity (168); DNA-methyltransferase activity (6); 5,10-methylenetetrahydrofolate-dependent methyltransferase activity (1); selenol Se-methyltransferase activity (1); dimethyl selenide methyltransferase activity (1)
